microRNA set: GO0005790 smooth endoplasmic reticulum
Species: Homo sapiens
Database: miEAA, miRWalk GO mature

microRNAs (15):
hsa-miR-130b-3p, hsa-miR-155-5p, hsa-miR-183-5p, hsa-miR-193b-3p, hsa-miR-19b-3p, hsa-miR-21-5p, hsa-miR-26b-5p, hsa-miR-31-5p, hsa-miR-320a-3p, hsa-miR-335-5p, hsa-miR-455-3p, hsa-miR-562, hsa-miR-615-3p, hsa-miR-9-5p, hsa-miR-92a-3p
